GO term: oxidoreductase activity, acting on the CH-NH2 group of donors
Species: Sus scrofa
Database: Gene Ontology annotations
Description: Catalysis of an oxidation-reduction (redox) reaction in which a CH-NH2 group acts as a hydrogen or electron donor and reduces a hydrogen or electron acceptor.
Identifier: GO:0016638
Parent terms: is a oxidoreductase activity
Child terms with annotated genes: D-amino-acid dehydrogenase activity (1); oxidoreductase activity, acting on the CH-NH2 group of donors, NAD or NADP as acceptor (2); oxidoreductase activity, acting on the CH-NH2 group of donors, oxygen as acceptor (18); oxidoreductase activity, acting on the CH-NH2 group of donors, disulfide as acceptor (1)
Aspect: molecular function
Evidence codes: IEA electronic annotation

Genes annotated directly (1):
- PNPO (pyridoxamine 5'-phosphate oxidase): enables, IEA

Further genes annotated to more specific terms (20):
GLUD1, MAOA, AOC2, ASPDH, LOXL1, DAO, LOXL2, RNLS, MAOB, AOC1, VCAM1, LOC110256000, LOXL3, LOC100525099, DDO, LOC100520329, IL4I1, LOX, GLDC, LOXL4
